Set: PMC6660578 F4
Species: Homo sapiens
Database: Enrichr library PFOCR Pathways 2023
Study: PMC6660578
Set type: genes read from a pathway figure of a published paper
Resource: https://pfocr.wikipathways.org/

Genes (14):
- ABO (ABO, alpha 1-3-N-acetylgalactosaminyltransferase and alpha 1-3-galactosyltransferase)
- ADAM10 (ADAM metallopeptidase domain 10)
- APOE (apolipoprotein E)
- APP (amyloid beta precursor protein)
- BIN1 (bridging integrator 1)
- CD2AP (CD2 associated protein)
- CLU (clusterin)
- PICALM (phosphatidylinositol binding clathrin assembly protein)
- PLCG2 (phospholipase C gamma 2)
- PSEN1 (presenilin 1)
- PSEN2 (presenilin 2)
- PTK2B (protein tyrosine kinase 2 beta)
- SORL1 (sortilin related receptor 1)
- TREM2 (triggering receptor expressed on myeloid cells 2)
